CHST4 (Homo sapiens): relations recorded in curated interaction databases

CHST4 interacts with CD34 (HPRD) [PMID 10330415]; CHST6 (IntAct/BioGRID) [PMID 28514442, 33961781]; DCPS (IntAct/BioGRID) [PMID 21988832]; FBXO6 (BioGRID) [PMID 22268729]; PRKAB2 (BioGRID) [PMID 31900314]; SPRTN (BioGRID) [PMID 33567341]; TBC1D10C (HPRD) [PMID 17230191].